Organism: Homo sapiens
Source: Probes & Drugs

Targets (6):
- ACAT1 (acetyl-CoA acetyltransferase 1): biochemical pActivity 4.72
- HTR1D (5-hydroxytryptamine receptor 1D): biochemical pActivity 5.33
- MGAT1 (alpha-1,3-mannosyl-glycoprotein 2-beta-N-acetylglucosaminyltransferase): biochemical pActivity 5.59
- MGAT2 (alpha-1,6-mannosyl-glycoprotein 2-beta-N-acetylglucosaminyltransferase): inhibitor; biochemical pActivity 8.11; cellular pActivity 6.8
- MOGAT2 (monoacylglycerol O-acyltransferase 2): biochemical pActivity 8.11
- TMEM97 (transmembrane protein 97): biochemical pActivity 5.0

Compound: TP-020
